congenital disorder of glycosylation type IIh
Danio rerio, Alliance of Genome Resources disease annotations

A congenital disorder of glycosylation type II that has material basis in a mutation of the COG8 gene on chromosome 16q22.1.

Identifier: DOID:0070260
Synonyms: carbohydrate deficient glycoprotein syndrome type IIh; CDG2H; CDG IIh; CDGIIH; CDG IIIH; COG8-CDG
Parent terms: is a congenital disorder of glycosylation type II; is a autosomal recessive disease
Evidence codes: IEA electronic annotation

Associated genes (1):
- cog8 (component of oligomeric golgi complex 8): implicated via orthology, IEA based on COG8 (Hsa)
